Transcription factor: ZNF208 (zinc finger protein 208)
Species: Homo sapiens
Database: DoRothEA, low-confidence levels D and E
Confidence scale: A (highest, curated) to E (lowest, predicted from motifs or co-expression)

Confidence E, positive mode of regulation (24):
BNC2, DLG4, DTX3, DZIP1, ENO2, ENTPD1, FGFR1, FKBP10, GABBR1, GPR135, HOXB2, KIF7, PCDHB15, PCDHGC5, PPFIA4, SPAG4, SYNGAP1, TTBK2, TUB, ZNF154, ZNF257, ZNF454, ZNF667, ZNF676
